hemolytic anemia
Homo sapiens, Harmonizome dataset HPO Gene-Disease Associations

A type of anemia caused by premature destruction of red blood cells (hemolysis). (Human Phenotype Ontology, HP_0001878)

Link: http://compbio.charite.de/hpoweb/showterm?id=HP:0001878
Set type: phenotype
Association: gene-phenotype associations by mapping disease genes to disease phenotypes
Measurement: association by data aggregation

Genes (75):
ABCG5, ABCG8, ADA, ADAMTS13, ADAR, AK1, ALAD, ALDOA, ANK1, ATP7B, BPGM, CASP10, CD19, CD3G, CD40LG, CD59, CD81, COL4A1, CPOX, CR2, DGKE, EPB41, EPB42, FAS, FASLG,
FECH, FOXP3, G6PD, GALT, GATA1, GCLC, GP1BA, GPI, GPX1, GSR, GSS, HBA1, HBA2, HBB, HK1, HMOX1, ICOS, IGHV4-34, KMT2D, LCAT, LRBA, MS4A1, NBN, NFKB2, NT5C3A,
PFKM, PGK1, PGM3, PIEZO1, PIGT, PKLR, PNP, PRKCD, RAG1, RHAG, RMRP, SLC4A1, SPTA1, SPTB, STIM1, STOM, TNFRSF13B, TNFRSF13C, TNFSF12, TPI1, TREX1, UROD, UROS, WAS, WIPF1
